Structure: Tl2 vertebral pre-cartilage condensation
Species: Mus musculus
Database: Alliance of Genome Resources curated wild-type expression
Identifier: EMAPA:19367
Parent terms: part of tail vertebral pre-cartilage condensation
Aspect: anatomical structure

Genes expressed here (1):
- Hoxb6 (homeobox B6): (TS19, RNA in situ) PMID:8104549
